Organism: Mus musculus
Source: Mouse Genome Informatics, Mammalian Phenotype annotations of single-gene genotypes

Genes whose perturbation gives this phenotype (2):
- Kif3b (kinesin family member 3B): Kif3b<tm1Noh>/Kif3b<+> PMID:31746486
- Tafa5 (TAFA chemokine like family member 5): Tafa5<em1Yw>/Tafa5<em1Yw> PMID:32317715

Further genes annotated to more specific terms (151):
Otx1 Mbd5 Snph Adipor2 Spg11 Spin4 Cep135 Nde1 Eef1d Ghr Gpc1 Grn Wwox Zfp521 Pten Slc1a4 Slc12a6 Rab39b Myt1l Ogt Dedd Pqbp1 Rnf10 Negr1 Zfp462
Arhgap44 Ncald Peli1 Cacna2d2 Csmd3 Chd8 Ctsf Dnajc30 Ids Mecp2 Thoc2 Tbc1d7 Ckb Ubqln4 Snord116 Selenbp1 Nbea Sirt1 Cdk5rap2 Ddit3 Hmga2 Mocos Zdhhc17 Cd81 Hap1
Tert Cyp11b1 Hsd17b2 Trim67 Wdr62 Kcna1 Emx1 Gnpat Cpap Trappc9 Pah Cdkn1a Mmut Plppr4 Bckdk App Adcy3 Cpt1c Nfix Nrdc Sp9 Htra2 Ssbp2 Cyp27a1 Cit
Klf3 Gpr85 Rabl2 Ncaph2 Hdac2 Pogz Spef2 Gpld1 Mbd1 Ppt2 Sfrp1 Cep55 Lama2 anx tmgc6 Copb2 Pappa2 Kif14 Pdcd6ip B4galt2 Cdkn1b Fads1 Pfdn5 Dyrk1a Pcmt1
Npc1 Vcp Ube3a Atxn1 Dusp8 Kifbp Phf2 Slc6a4 Scn1a Tg Tmem263 Ass1 Slc2a1 Sun1 Chmp1a Ccdc92 Mlc1 Smarca1 Trmt10a Mir124a-1hg Vamp7 Atr Fbxo41 Syn2 Rspo1
Clp1 Hfe Cav1 Zfyve26 Rbfox3 Pikfyve Shh Pik3r2 Aspm Zdhhc13 Msi2 Gkn2 Taok1 Sgta Tcf4 Pole4 Rere Mir124a-1 Sbf1 Akt3 Ppt1 Minpp1 Cers1 Hirip3 Tkt
Pura

Phenotype: abnormal brain weight
anomaly in the average weight of the brain
Identifier: MP:0012775
Parent terms: is a abnormal brain size
Child terms with annotated genes: decreased brain weight (110); increased brain weight (44)
